Organism: Xenopus tropicalis
Source: Gene Ontology annotations
Aspect: biological process
Evidence codes: IBA biological aspect of ancestor

Genes annotated directly (1):
- gpbar1: involved in, IBA

GO term: adenylate cyclase-activating G protein-coupled bile acid receptor signaling pathway
An adenylate cyclase-activating G protein-coupled receptor signaling pathway initiated by a ligand binding to a bile acid receptor on the surface of the target cell, and ending with the regulation of a downstream cellular process.
Identifier: GO:0038184
Parent terms: is a cell surface receptor signaling pathway; is a adenylate cyclase-activating G protein-coupled receptor signaling pathway; is a bile acid signaling pathway
